PMC4667854 F2
Homo sapiens, Enrichr library PFOCR Pathways 2023

Study: PMC4667854
Set type: genes read from a pathway figure of a published paper
Resource: https://pfocr.wikipathways.org/

Genes (18):
- IRF2 (interferon regulatory factor 2)
- TLR9 (toll like receptor 9)
- IRF4 (interferon regulatory factor 4)
- IRF5 (interferon regulatory factor 5)
- IRF8 (interferon regulatory factor 8)
- TLR7 (toll like receptor 7)
- IRF7 (interferon regulatory factor 7)
- IRAK4 (interleukin 1 receptor associated kinase 4)
- TRAF6 (TNF receptor associated factor 6)
- TYK2 (tyrosine kinase 2)
- IRF1 (interferon regulatory factor 1)
- STAT2 (signal transducer and activator of transcription 2)
- TLR4 (toll like receptor 4)
- STAT1 (signal transducer and activator of transcription 1)
- TLR3 (toll like receptor 3)
- IRF9 (interferon regulatory factor 9)
- MAVS (mitochondrial antiviral signaling protein)
- MYD88 (MYD88 innate immune signal transduction adaptor)
